Organism: Homo sapiens
Source: Harmonizome dataset CCLE Cell Line Gene Expression Profiles
Set type: cell line
Association: gene-cell line associations by differential expression of gene across cell lines
Measurement: gene expression by microarray

High expression (388):
AGAP11, USO1, SACK1C, OR6B1, SEMA4B, AHNAK, SEC62, TMBIM6, TM2D1, SPTLC1, GANAB, REEP4, HTR2C, ADAMTSL4, SAMD8, RBM4, BTAF1, G3BP2, LRRC8A, COL17A1, ATR, CDH3, TINAGL1, ATAD1, ERP44,
ANO1, MYH16, SPG7, FADS3, TMEM87A, SLCO1B1, COX6B2, SREBF1, UVSSA, LMLN, SOX7, CRIPAK, BOLL, SLC3A2, MON2, PSEN1, SLC71A2, LOC100288637, GPR107, ECM1, SLC38A2, SCD, MIR205HG, FLNB, ITGB6,
GDPD2, MMP28, CLSTN1, SMAD3, IQCH, IQGAP1, FZD6, TMEM168, RTN3, IFNE, U2SURP, PLCB3, TRPC1, TP53AIP1, TGM1, TXNIP, ABCB11, EIF4G3, TMEM231, GJB2, NAAA, ATP11B, TXNDC12, TBL1XR1, CFAP20DC,
WSB1, OSBP, PTPRU, PIGV, TACSTD2, MIR205, CLDN7, METTL25B, ZNF518A, RYK, ZFC3H1, MROH6, LAMC2, FGFBP1, DPY19L4, HS3ST1, TEP1, ALS2CL, MAN1B1, BEST4, TKFC, SSH3, GJB5, PPP1R13L, IRF6,
CATSPER2, CPSF7, C8orf44, TSPAN1, LOC400655, TMEM223, IL1A, ACVR1C, KDM2A, ADIRF, LOC284080, GOLGA1, NF1, GJB3, CMTM6, RAD9A, BLTP1, SLC47A2, EPHA2, TMEM35B, SLC44A5, TRAPPC11, CNTNAP4, PMFBP1, LMBRD1,
NHLRC3, GLUD1, NUP54, GUSBP1, PIK3R4, FADS1, RCE1, LOC100506797, LMBRD2, UFL1, ADAMTS20, SLC7A5, TMEM138, AQR, ADAM8, MUC4, TMEM68, RP1L1, AQP3, FBLIM1, ITGA6, ANKLE2, ZDHHC5, CREBZF, OTUB1,
TMEM67, DNAJB14, IQGAP3, DOLK, MAP3K9, SHC1, PPP6R3, CFH, TP53I13, ENDOU, PTPDC1, MFSD8, DNAJC16, ADAM17, TSPAN31, DLG1, TMC7, PRORSD1P, LOC100505664, LRCH3, CAPRIN2, ITGB4, S100A3, DHRS3, CHD2,
TTC14, IAPP, LOC388692, IFNA16, ANLN, FKBP2, KYAT1, DDOST, DENND2C, FUT1, RPTN, PLEKHG3, FKTN, SCARB2, SNX14, PKN2, CIART, SLC38A1, SPMIP9, FAT2, CYP4F11, NAA35, TMC4, LY6D, OR51B6,
DYNC2H1, L3MBTL1, APH1A, SLC30A7, TM9SF3, KRTAP4-2, LDLR, CCNL1, TUT7, IRF3, SSH1, ADRB2, BLCAP, SLC16A1, GCNA, POLD4, HAL, ALG6, NET1, VMP1, LAMB3, STX16, DHRS9, OGA, LOC100506469,
ELMOD2, NCSTN, ANKRD13D, TNKS2, TPTE, AGBL2, PHLDB3, RNF207, LOXL4, PTK6, SLC9A1, NPC2, HMGA1P4, MXD1, PROCA1, TNFRSF10B, F11R, ADAM15, LRFN4, AHSA2P, ALPK1, IGFL1, KIF14, RABGAP1, ZMYM1,
ALG10, LPCAT4, PLTP, EFNB1, EMC1, SYPL1, TNFRSF10A, ITFG1, CLCN3, NAA40, RNF139, CTRC, COL7A1, THAP6, BCAP29, LRIG2, PTPRF, BCAM, SLC6A15, DHRS7B, RETREG3, C1RL-AS1, FGF19, GJB6, ERO1A,
HERPUD2, TAS2R38, TTC19, MSMO1, CABP4, PCSK9, EGFR, WNT16, SPCS3, XRN1, GABRG2, NPIPB15, MIGA1, RHCE, PIEZO1, SEC22A, DKFZP434J0226, ECPAS, MMRN2, TRDN, ACER3, ZNF224, RNPC3, LOC100131564, ALDOC,
ATF6, NECTIN3-AS1, DERL1, LYG1, NOD1, ERCC6L2, DNAJC10, DHCR7, DHRS7, TP63, CYSRT1, RBM12B, H6PD, RASIP1, CEPT1, CFHR2, HPYR1, KCNJ14, AMY2B, EPHA1, CIB1, CPNE3, FST, ORMDL2, HMGA2,
SYCE3, BTBD8, RAPGEF3, SLCO1B3, LRP11, TVP23C, ZNF12, RSKR, CST6, AP3M1, SNCG, PRSS22, SLC48A1, TM9SF4, AGRN, OR5P3, HTRA3, SLC41A1, GALNT5, RASA2, HDGFL3, TIPARP-AS1, CCDC17, ACSS2, PCNX1,
SACK1A, PRICKLE3, CLCA4, TOR1AIP1, ELOVL1, C1QTNF6, ADAM10, DGKA, YIPF6, CD46, SNHG1, TENM1, P2RY2, TMEM87B, OGFOD3, PLCD3, NAA11, PTBP3, ERMP1, IL36G, CARD18, KIAA1671, ELAPOR2, HBG2, DSG3,
ERCC1, GATAD1, KLHL3, COPB2, TMEM41B, IL4R, LEMD3, CD9, GCNT7, UBA6, EML2, SLCO1A2, RBM11

Low expression (283):
NUBP2, MRPL23, TAF7, FAM32A, ANKRD39, GTF3A, COPS9, ATOX1, C19orf53, BRSK2, TRIAP1, STX2, TMEM70, DNAJB6, TIMM10, UBL4A, MRPL14, SAC3D1, SMOC2, NDUFB2, SNTG2, TSR3, NHP2, C1D, NME1,
KXD1, IMP4, RITA1, PEBP1, SNAPC2, MRPL34, CTNNA2, ATP5PF, CDK5, ELOF1, MZT2B, COMMD9, SUPT4H1, NDUFB7, SHF, UBA52, RPS27L, LAMTOR3, SEPHS2, TXNL1, COMMD7, FAM174C, RRP36, METTL26, GATD3,
SLC12A1, CSNK2B, UBE2NL, PSMC3, TSSC4, NDUFA11, MIS12, RWDD1, CNBP, NTAN1, MRPL27, UQCR11, HIGD2A, GRIK1-AS1, DCTPP1, MRPL12, MYH6, COXFA4, ZNF689, LAGE3, CTDSP2, MRPL15, NTHL1, GABARAP, CARHSP1,
USP16, NAA10, TIMM13, SNX4, FDX1, DDX4, LSM10, PLEKHS1, UBL7, PIN1, CHMP6, TREH, SETD9, SSNA1, HINT1, PNKD, ASNSD1, MRPL20, CHCHD2, COMMD4, CISD1, TOMM6, NAA60, ZNF775, COL19A1,
CDC34, ARL5A, DSCAML1, GPANK1, DRD4, AVEN, SDR9C7, ZNF213, EIF3G, REG1A, ARHGAP17, CRTAM, COMMD1, CTAG2, SLC18A3, PMVK, PSMD7, CD79B, KLHDC3, PTRHD1, OR2J2, MAST3, NPDC1, MRPL33, POLR2L,
USP12, SFTA3, MRPS33, MSRB1, CBX3, MAGOHB, ELOB, TRIR, CCDC124, TGFBRAP1, FAHD1, UBE2F, HEXIM2, MPHOSPH10, NAA38, ADRA2A, COL28A1, ARMC6, SCUBE1, CYB5A, HEMK2, DDX49, CEMP1, ADH4, RPS19BP1,
PSPN, SNRNP25, PAGR1, ATP6V0E2, SUMO3, TOMM5, SOD1, CCDC167, PSMG1, OXT, GMPPA, TLE6, DEXI, LIPE, SPMIP4, ZNF568, ASTN2, ATP5F1D, LANCL2, NDUFB10, EIF4E2, CCNE1, METTL25, CHCHD1, RFX4,
CHCHD3, COA8, TIMM17A, TOMM7, UNK, PKIG, METTL9, TCERG1L, UBE2G2, GADD45GIP1, MEA1, PROX2, PCDHA6, NAF1, PRELID1, POLR3K, SPACA4, GPS2, NLRP6, POP7, DECR2, MALSU1, LAIR2, RAB11B, SRM,
SSBP1, UROS, PFDN1, SNRPC, C11orf42, CREBL2, ABCB8, NOL7, TLX3, BPI, AKAP14, BOLA3, ALKBH7, YBEY, UBN1, GPR45, NRK, FDX2, RNF187, MCAT, ACAA2, HDAC4, INO80E, METTL13, TIMM9,
CLDND2, MLST8, NES, INPP5K, DYNLT5, EDF1, LOC93622, CRADD, DCPS, GET3, ADGRD1, RAPGEF1, ARL6IP4, MAZ, ZNF268, LOC100129361, TCF3, ZBTB2, RCAN1, LLPH, HOXC8, LOC100130458, LINC00226, FAM9C, AQP4,
TNFRSF1B, DPM1, PDXP, GRAMD1A, ADCY9, TOLLIP, FAM170A, NSL1, NDUFA12, NCK2, TTC1, TAFA5, PSMD9, PLEKHG4, STUB1, SRP14, TLE5, MRPS34, TRAPPC2L, PRSS50, NOTCH4, TIMM8B, RASL11B, EMD, HPCAL1,
LOC100506851, LYRM4, THAP7, THAP4, MPV17L2, MIOX, GUK1, TMEM163

Gene set: VMCUB1
disease: carcinoma, transitional cell (Cell Line Ontology, CLO_0009545)
